Organism: Mus musculus
Source: TFLink, small-scale evidence

Targets (1):
- Apod (apolipoprotein D): inferred by curator [TRRUST]; PMID 20493910, 29087512

Transcription factor: Bub3 (BUB3 mitotic checkpoint protein)
